# wound botulism

Organism: Homo sapiens
Source: Harmonizome dataset DISEASES Text-mining Gene-Disease Association Evidence Scores
Set type: disease
Association: gene-disease associations from automated text-mining of biomedical literature
Measurement: association by text-mining

A botulism that involves intoxication caused by botulinum neurotoxins (BoNTA, B, E and F), has_material_basis_in Clostridium botulinum A, has_material_basis_in Clostridium botulinum B, has_material_basis_in Clostridium botulinum E and has_material_basis_in Clostridium botulinum F, which are transmitted_by contact of spores with the open wounds, which then reproduce in an anaerobic environment to produce toxins. (Human Disease Ontology, DOID_0050353)

Genes (4):
FBXW2, LY96, PAX3, F2
